Removal of DNA patch containing abasic residue
Homo sapiens, Harmonizome dataset Reactome Pathways

Set type: pathway
Association: protein-pathway associations from curated pathways
Measurement: association by literature curation

Genes (18):
- APEX1 (apurinic/apyrimidinic endodeoxyribonuclease 1)
- CCNO (cyclin O)
- FEN1 (flap structure-specific endonuclease 1)
- LIG1 (DNA ligase 1)
- MBD4 (methyl-CpG binding domain 4, DNA glycosylase)
- MPG (N-methylpurine DNA glycosylase)
- MUTYH (mutY DNA glycosylase)
- NTHL1 (nth like DNA glycosylase 1)
- OGG1 (8-oxoguanine DNA glycosylase)
- PCNA (proliferating cell nuclear antigen)
- POLB (DNA polymerase beta)
- POLD1 (DNA polymerase delta 1, catalytic subunit)
- POLD2 (DNA polymerase delta 2, accessory subunit)
- POLD3 (DNA polymerase delta 3, accessory subunit)
- POLD4 (DNA polymerase delta 4, accessory subunit)
- SMUG1 (single-strand-selective monofunctional uracil-DNA glycosylase 1)
- TDG (thymine DNA glycosylase)
- UNG (uracil DNA glycosylase)
